# presumptive tarsal segment 4

Organism: Drosophila melanogaster
Source: Alliance of Genome Resources curated wild-type expression

Region of the ventral thoracic disc that will develop into the fourth tarsal segment.

Genes expressed here (13):
- Delta (delta): (prepupal stage P3, immunohistochemistry) PMID:19324031; (prepupal stage P2, immunohistochemistry) PMID:19324031; 3 more
- ap (apterous): (third instar larval stage, immunohistochemistry) PMID:22079694
- B-H2 (BarH2): (third instar larval stage, in situ reporter) PMID:22079694
- bab1 (bric a brac 1): (prepupal stage, in situ reporter) PMID:12324949; (third instar larval stage L2, in situ reporter) PMID:12324949; 2 more
- btd (buttonhead): (prepupal stage, in situ reporter) PMID:27578786
- TfAP-2 (Transcription factor AP-2): (prepupal stage P1, immunohistochemistry) PMID:19324031; (prepupal stage P4, immunohistochemistry) PMID:19324031; 3 more
- rn (rotund): (late third instar larval stage, in situ reporter) PMID:22079694; (early third instar larval stage, in situ reporter) PMID:22252495
- Sp1 (Sp1): (prepupal stage, immunohistochemistry) PMID:27578786
- ss (spineless): (early third instar larval stage, RNA in situ) PMID:22079694
- bib (big brain): (prepupal stage P3, in situ reporter) PMID:19324031; (prepupal stage P1, in situ reporter) PMID:19324031; 3 more
- klu (klumpfuss): (third instar larval stage, in situ reporter) PMID:9272953
- B-H1 (BarH1): (prepupal stage P3, immunohistochemistry) PMID:19324031; (prepupal stage, immunohistochemistry) PMID:22079694; 5 more
- bab2 (bric a brac 2): (prepupal stage P2, immunohistochemistry) PMID:19324031; (third instar larval stage, immunohistochemistry) PMID:19324031; 3 more

Identifier: FBbt:00046018
Parent terms: is a anlage; part of leg disc
